Organism: Homo sapiens
Source: Harmonizome dataset TargetScan Predicted Conserved microRNA Targets
Set type: microRNA
Association: target gene-microRNA associations predicted using conserved miRNA seed sequences
Measurement: association by computational motif search

Genes (1160):
KCNA4, RIN2, ATP10A, LRP2, C2orf42, HBP1, NAALADL2, TAF4, WDR45B, PDE5A, LRIG3, CR2, TNFAIP3, QKI, PI15, COQ10B, SLC26A4, KLF10, SIN3B, S1PR1, SLC9A6, CNGA3, SIVA1, KHDC4, CCNL1,
TGIF1, SYT1, CHIC1, PCDH10, LIMCH1, C11orf96, IGFBP3, GULP1, NGDN, MYCL, GRSF1, PPP1R12A, ELMOD2, AFF1, HIPK3, PRICKLE2, VPS4B, JAZF1, IVNS1ABP, FHIP1A, TNPO2, ABR, MED26, EDARADD, MRTFB,
FAM76B, MAPK6, DOCK10, EDNRB, FBXO32, NDFIP2, ZMYND11, ARFGEF3, TRIM23, SEC11A, CSPP1, PIK3R3, FAM114A1, BAMBI, ALG13, PLA2G10, AFTPH, SBF2, EPHX4, ZDHHC7, RAB18, PPARA, SLC26A7, SPOCK1, MBD6,
ZBTB10, SMARCA2, ID2, SOCS3, ELOVL5, OTUD1, ADSS2, RIMKLA, PATL1, VTI1A, WDR44, RNF111, AMMECR1L, PMEPA1, MYLIP, ATL2, MYCN, SNX17, PRKAA1, SHCBP1, GLRA3, ARRDC4, TUB, UBE2A, RAB13,
PCLAF, PON2, TRIM33, SRSF6, E2F8, CLIP4, ST3GAL5, RBMS1, CDC42BPA, TMEM196, ANO1, LIN9, FKBP15, WNT3, PPP1R13L, DHX40, TMBIM6, NRK, PLXNC1, KPNA3, ABHD5, TMEM45A, CAST, HNRNPUL2, ELL2,
STK35, NUDT13, ARRDC3, COX15, B3GALNT2, RAP2C, PACS1, SACK1D, SOX6, MICAL2, DNAI1, SGK1, STXBP4, C2CD5, RGS21, F3, THBS1, ARMC8, SEC63, ARC, ALG2, SYNPO2, ITGB8, GRK6, CCM2,
ACBD5, CPD, ABHD17C, LY75, KPNA6, RAB8B, FUT4, NPAS2, LPP, TET3, ATP1A2, NAPB, LONRF1, ALPK2, FBXO8, SIRT5, TBR1, SUZ12, PKNOX1, CXCL12, CDS1, PHF12, SYT6, MRPL17, KIAA2013,
MECOM, RAP1B, TBK1, SEC22A, ANXA7, CAB39L, LGALSL, PNRC1, MID1, PLPPR1, DIPK1A, FAM168A, BRD10, PRRT3, ADRB1, PHF14, SLC35F1, PHF20, SLC31A2, WNT7B, WDR1, BRWD3, IMPDH1, DNAJB1, MAP4K3,
RHOB, EMC7, DNAAF9, TTC9, RGL1, GSKIP, ATG14, RNF167, EHBP1, NUP54, PTPRD, MBD2, STK26, SH3D19, MPPED2, ITGA6, IGSF3, SLC37A1, KIF3A, RAP1A, FOXP2, HIP1, DSEL, TGM3, TSC1,
FLNC, TXK, FEM1C, ETV5, GRIN2A, CNOT6L, HECTD3, LCLAT1, SMOC2, PAK6, MTMR10, SOCS1, RBMS3, BMPR2, LSM12, FOXF2, FBXO48, JAKMIP1, RAD51D, SACK1F, TBC1D25, VPS37A, TFCP2L1, BTF3L4, DENND6A,
CAMSAP2, SH3RF3, MDFIC, GFPT1, POSTN, S100PBP, ZER1, FRAS1, ZBTB14, DMXL2, GABARAPL1, CNTFR, EOGT, BEND3, ZNF831, ADIPOR2, USP12, CRACD, PSAP, ADNP, HDLBP, BAG5, NRBP1, EVI5L, NBEAL2,
MFAP3L, VAMP3, TNKS, SKIDA1, ANKIB1, GAREM1, MSMO1, TRIM37, KCNQ5, SEC61A2, HNRNPD, SERINC3, FAM177B, DNAJC16, RNF19A, RTN4RL1, GATAD2B, BMP3, CYSTM1, USP13, CACNA1C, KCNJ2, GPR137B, NME7, SLC6A6,
FRMD6, SEMA4C, IGF2R, PHAX, MPHOSPH9, RTN1, RHEBL1, SECISBP2L, FBXO36, SLC24A3, KAZN, KCNH1, AGPAT5, TSHZ3, ATG16L1, DTNA, ANKRD34A, SYBU, TBC1D8, SLC25A6, ITGA2, BCL3, KLHL17, NRP2, EREG,
RORA, ARFGEF1, ATXN1L, RAPGEF4, ITPRIPL2, HIC1, CAND1, GET3, MDM4, BACE1, TENT5B, ZFYVE9, SLC6A8, RNF11, SHC3, MED13L, PPP2R5E, RRAGD, KCNC4, ZBTB18, CS, ARHGAP12, HSPA2, UBXN2B, CTDSPL2,
BTBD7, PTPN14, LRRK1, FZD6, PRR5L, FRMPD2, TGM2, PGM2L1, SDC1, INSIG1, TGFBR2, LCORL, PPFIA2, ZNF469, SLMAP, RCOR3, ZBTB11, CBFB, SCN1B, KIAA1217, ZDHHC23, CBX1, CAMTA1, ATP2C1, MATN2,
B4GALT5, UBAP2L, TP53INP1, PIKFYVE, SMCR8, RDH12, TMEM63B, CYLD, UNC13A, ARAP2, PPP1R15B, MBD4, CLIP1, TNFRSF12A, CNKSR2, SV2A, PHLDA3, RELCH, REEP3, RNF145, KLHL20, FGF6, ARHGAP11A, RAF1, MACF1,
PPTC7, TOM1L1, ZDHHC18, TXLNA, HPRT1, FOSL1, FAM43A, MMGT1, FOXD4L1, SRGAP2, MAGI2, ACSL4, KIF13A, SAMD4A, FXR1, FIBIN, BRWD1, FOXP1, SLC8A1, PXDN, PRC1, WDR20, CHD5, WNK1, EPC2,
TBX18, NR3C2, BNIP5, ESR1, ASIC4, CALM1, ADCY9, LRRK2, INO80, NSD3, DYNC1LI2, ZNF367, ZNF217, NCKAP5, ZPLD1, DHX33, DSCAM, CCN2, CREBL2, LRRTM2, RNF216, SOX4, GDA, NIPA1, PHTF2,
CHMP4B, ADCY1, ASXL2, ITGB3, PCDH15, KLHL42, GPBP1, CEP350, PSD, ASAP2, LDLR, CCDC6, IREB2, XYLT1, LDAF1, TGM5, MED12L, DENND4C, ROBO2, CSMD1, LRRC8B, ATP6V1B2, FAM234A, CHST1, SLC25A34,
KBTBD8, IGF1, EGR3, ITSN1, TMEM250, PLAA, RFX4, CALD1, ADAMTS18, EPHB3, ARHGEF26, VSTM2B, NF1, ATXN7L1, MTMR6, BTG1, WNT1, WNT10A, RAPGEF2, MOB1B, MAP3K20, CBX7, TMEM64, GRB10, UBFD1,
TFDP2, MOSMO, DBN1, PRKAA2, ELK3, TNIP1, ZNF711, SMARCD2, ENPP5, SMOC1, AKAP1, SOCS6, PDIK1L, ZNF521, TSPAN18, WDFY3, VSIG10L, EPN2, ABCA1, MAP2K3, ZFYVE26, TOR1B, MFSD6, PARM1, ZBTB46,
ST8SIA3, PTPRG, SLC25A12, ARID4B, DDX3Y, TIA1, CPEB3, ADAM12, BCL2L11, KCNT2, APAF1, SULF1, FRS2, STK33, CEP55, EFNA5, ELAVL1, ARHGAP1, NPEPL1, SPART, SEL1L3, TRAK2, ARPP19, ESYT1, POU3F2,
SHTN1, CGN, LRIG1, BPTF, SNX18, GPR153, CHD2, MACIR, DOCK4, HOMER1, RACGAP1, DIP2A, PFN2, HNRNPA1, UBE2D2, PRTG, C1orf226, SLC2A4RG, WIPF3, ARFIP1, PCDHAC2, PCDHAC1, TOM1L2, PCDHA10, PCDHA11,
PCDHA12, PCDHA13, FASTK, HNRNPF, HOXD1, RABGAP1, HS3ST5, MB21D2, UCP3, TAOK1, PTEN, PCDHA2, PCDHA3, PCDHA1, PCDHA6, PCDHA7, PCDHA4, PCDHA5, PCDHA8, PCDHA9, GIGYF1, SYT11, GPCPD1, PDE4A, ZBTB7B,
ACTN1, PEX5L, TNF, RUFY3, PTPA, DLG5, ENC1, ATXN1, CARD10, EIF4A2, CNOT7, SORL1, ESRP2, ACSL1, C22orf31, NIPAL2, CCDC152, YTHDF2, PPP6R2, DHRS3, CLCN6, GMFB, WRNIP1, GJA1, SLC35D1,
SNIP1, CCDC126, SATB1, BEND4, BLCAP, HOXA9, VAV2, DOCK5, PLCL2, NPTN, DCAF8, EMX2, HARS1, STK38, EIF4G2, INHBB, CBLN2, STK39, DUSP7, ABCE1, EPG5, PTGES3, VCF1, SPTSSA, DNAJA2,
MID1IP1, DLC1, DCP2, AEBP2, PHAF1, ZNRF3, SYN1, ZHX3, AK4, HNRNPUL1, CIT, DOCK3, SLC30A7, DCUN1D3, ERBB3, MIER1, TFPI, TNFRSF1B, MIGA2, ASB7, ILF3, JARID2, MAP3K12, CSF2RB, MTCL1,
PIK3CA, PKHD1, LNPEP, WWP1, RBM20, ZYG11B, DENND1A, DKK3, DDX6, SLC49A4, R3HDM2, GPRC5B, TMEM167B, FNDC3B, MON2, MN1, SLC5A7, THSD7A, RAB34, NCKIPSD, ZFPM2, EEA1, GIT2, PRKX, RNF38,
ETV1, DCUN1D1, SIK3, KLF13, TENT2, MEX3A, FBXW11, APOLD1, FRK, STRN3, RIC3, USP8, PRUNE2, SPATA2, SMAD5, NEUROG1, APPL1, PITX1, IL6ST, LBH, YES1, CPEB1, ITCH, DAAM1, ZFP91,
HDAC7, LLGL2, SEC22B, EIF4E3, USP33, GUCD1, TRPC3, CPPED1, CLTC, PPP2R5A, TMEM9B, NPAS3, SAR1B, NEUROD1, SGCD, ZFAND6, RPS6KA2, SFMBT1, NBEA, INSIG2, TPRG1L, MAPK1, SYNM, PRKACB, ANKRD13C,
EFR3A, RNF2, DLX1, RICTOR, WBP2, FIGNL2, TM9SF3, VAPA, CECR2, L3MBTL3, ZNF609, VGLL4, KIF13B, PTPN21, HEG1, ZNF3, GLIS2, BCAR3, ENPP4, CARMIL1, RALGPS1, KICS2, TESK2, SAR1A, SPEN,
RAPGEFL1, NOL4, RUNX3, CNOT6, BNC2, USP6, CASTOR1, DLX3, GLTP, RASGEF1A, IRX4, EFNB2, SPHK2, MTNAP1, SEMA6D, CCSER2, CUL5, CCDC47, JADE1, FBXO10, REST, B4GALT2, SUN1, SGCB, AKAP7,
TMEM47, ZMYM2, ITPKB, CEP170, SGMS2, ASCL1, PCGF5, OSBPL6, RPAP3, TMEM25, LRP12, ADGRL2, CSRNP3, SPIRE1, MAPK14, FZD3, PROM2, RAB1A, UHMK1, TNRC6B, ELOA, DDX3X, NACC1, KIAA1210, TRERF1,
CBFA2T2, GSK3B, NOCT, WAC, RAD23B, PITPNM2, SLC9A1, RNF44, USP24, HLF, MECP2, ZRANB2, MTMR9, GSC, CLOCK, SPRYD3, MTUS1, KCNS2, HECW2, EPS15, PCGF2, CD164, RGMB, PRR14L, PHF13,
NHS, TRPM6, SMG1, PPP6R1, GALNT1, RAB2B, RAB21, MEF2A, EMSY, YTHDC1, TXLNG, MPRIP, MEX3C, CREBRF, STX12, STAT2, GGA1, UTY, ZNF516, DCAF7, DPYSL5, SLC2A13, PI4KA, RAB33B, POU4F1,
KLHL3, ADCY7, NEK9, MIPOL1, TACC1, ZNF710, SLC11A2, HCFC2, CC2D1A, CSNK1G1, LEMD3, SOX12, NCALD, MBNL1, CAPRIN1, ATP2B2, VGLL3, ZNF654, NEURL1B, NEUROD4, DGKE, RAPH1, TCIM, G2E3, DICER1,
SEMA6B, FRMD4A, SYNPR, CASZ1, SH3KBP1, KRAS, UBL3, RFX1, NEK7, AGO1, SLIT1, PFKFB3, KDM6A, DCBLD2, SCN2A, VAT1L, CPEB4, PHACTR4, EEIG1, CAB39, NAV3, WDFY2, ACSL3, MIB1, SOX21,
ZNF862, PPM1A, CCER1, TNRC6A, FUT9, EXOC5, VSTM2L, FAT3, CAMSAP1, NANP, PIANP, REEP1, FNDC3A, BCAT1, ZNF518A, SOX5, TGOLN2, SIX4, KIT, PTP4A1, UBN2, HOXA5, ITGA11, HIPK2, SMAD4,
LMLN, GCC2, ATXN7, MBNL2, DESI2, CCND2, UBN1, MAML1, JCAD, RAP2B, RIMBP2, S1PR2, ARL8A, PTK2B, IPMK, ST8SIA4, CDK13, ADAMTSL3, LRCH1, CISD3, FURIN, MARK2, PIK3C2A, ADAMTS17, MINK1,
ATG4D, EGFLAM, WBP1L, HS2ST1, KDM2A, SAMTOR, YAF2, KPNA4, CELSR1, TENT5A, CCDC88A, DCAF12L1, PLXNA4, MEF2D, G3BP2, TSPOAP1, ARHGAP5, PLEKHA7, NLK, NFIA, ANTXR1, RAB5B, NMT2, MAP3K2, SLC22A3,
LPGAT1, ARHGEF12, RAB14, MYBL1, ERBB4, SNX27, SOCS5, SAMD8, CUX1, DIRAS2, LRCH2, PDE7B, CRMP1, NUAK1, MLEC, MYT1L, PYGO2, DDHD1, TTYH3, MEF2C, CYB561D1, MICAL3, INSYN2A, ANKRD12, ZMAT3,
MLLT6, DNAL1, TRIM2, HNRNPU, NRARP, USP37, VSIG10, MTF2, CADM4, TBC1D12, OTUD7B, C3orf70, ZBTB4, INO80D, MAP3K14, TRABD2B, PLCL1, LIMD2, KLHL28, TMEM245, CCNT2, MTMR12, NFIB, GARRE1, FAM20B,
MTCL2, VPS37B, KCNK10, CDK19, RLIM, CNR1, OCRL, WDR26, KATNAL1, STAM2, SLC9A2, FBXO28, CCND1, DAG1, SPRY3, VPS13D, SHANK2, ACADSB, ZFAND5, TNRC6C, MBNL3, SYNCRIP, RUNX1T1, ARIH2, SLC24A4,
ELAVL2, ATP2B3, C21orf91, SMURF1, SLF2, SPTY2D1, ULK2, MXD1, VPS53, AK3, PLAG1, TMEM151B, ZEB2, KLF12, AAK1, STIMATE, SCML2, PHLDA1, NUFIP2, DBT, MAP1B, HDAC4, ICA1L, CREB5, TLN2,
LMBR1, TRPS1, CREBZF, ZNF445, ANO5, PHIP, LIF, EBF1, KIF1B, COL19A1, SLC48A1, ZNF704, CACUL1, DGKG, HYCC2, BCL7A, ZBTB47, IL1R1, SLC2A1, GRK3, VANGL1, SPATS2L, TENT5C, NUS1, EVI5,
SNPH, ATP11A, RALGPS2, SH3PXD2A, THRB, DDA1, CHST15, LUZP1, GABRB2, VCPIP1, SRGAP3, PEA15, MPZL1, RBFOX2, LINC03040, NACC2, CASK, CDC73, ETNK1, ELK4, NAV1, C22orf46P, XIAP, IGDCC4, HIPK1,
BSN, PHLPP2, SYT2, PLEKHM3, ELL, POU2F1, EPB41L5, ZFTA, SRGAP1, SCN4B

Gene set: hsa-miR-19b
Link: http://www.targetscan.org/cgi-bin/targetscan/vert_70/targetscan.cgi?mirg=hsa-miR-19b
